L-histidine transmembrane transport (GO:0089709)
Homo sapiens, miEAA, GO Annotations indirect mature

microRNAs (34):
- hsa-let-7b-5p
- hsa-miR-124-3p
- hsa-miR-1281
- hsa-miR-155-5p
- hsa-miR-15a-5p
- hsa-miR-15b-5p
- hsa-miR-16-5p
- hsa-miR-193b-5p
- hsa-miR-195-5p
- hsa-miR-2116-3p
- hsa-miR-30a-5p
- hsa-miR-3170
- hsa-miR-3176
- hsa-miR-3661
- hsa-miR-3922-3p
- hsa-miR-4691-5p
- hsa-miR-4733-3p
- hsa-miR-4757-5p
- hsa-miR-4778-3p
- hsa-miR-492
- hsa-miR-5193
- hsa-miR-631
- hsa-miR-660-3p
- hsa-miR-6744-3p
- hsa-miR-6749-3p
- hsa-miR-6791-3p
- hsa-miR-6792-3p
- hsa-miR-6829-3p
- hsa-miR-6855-5p
- hsa-miR-6875-3p
- hsa-miR-6878-3p
- hsa-miR-6881-3p
- hsa-miR-6890-5p
- hsa-miR-877-3p
